Organism: Caenorhabditis elegans
Source: Alliance of Genome Resources disease annotations
Evidence codes: IEA electronic annotation

Associated genes (1):
- Y39B6A.34 (APOPT family protein Y39B6A.34, mitochondrial;COA8 family protein Y39B6A.34, mitochondrial): implicated via orthology, IEA based on COA8 (Hsa), Coa8 (Dme)

Disease: mitochondrial complex IV deficiency nuclear type 17
A COX deficiency, benign infantile mitochondrial myopathy that has material basis in homozygous or compound heterozygous mutation in the COA8 gene on chromosome 14q32.33.
Identifier: DOID:0070502
Synonyms: COA8-RELATED CONDITION; MC4DN17
Parent terms: is a autosomal recessive disease; is a COX deficiency, benign infantile mitochondrial myopathy
